# class II DNA-(apurinic or apyrimidinic site) endonuclease activity

Organism: Bos taurus
Source: Gene Ontology annotations
Aspect: molecular function
Evidence codes: IEA electronic annotation; ISS sequence or structural similarity

Catalysis of the hydrolysis of ester linkages immediately 5' to an apurinic/apyrimidinic (AP; also called abasic) site within a deoxyribonucleic acid molecule by creating internal breaks, generating a single-strand break with 5'-deoxyribose phosphate and 3'-hydroxyl ends.

Genes annotated directly (1):
- APEX1 (apurinic/apyrimidinic endodeoxyribonuclease 1): enables, IEA; ISS

Identifier: GO:0052720
Synonyms: class II DNA-(apurinic or apyrimidinic site) lyase activity
Parent terms: is a DNA-(apurinic or apyrimidinic site) endonuclease activity; is a DNA endonuclease activity, producing 5'-phosphomonoesters
